CTD Gene-Disease Associations
Organism: Homo sapiens
Source: Harmonizome
Disease-gene interactions from manually curated literature

Hyperandrogenism: BMPR2, FGF8, CYP17A1
Neoplasms, Bone Tissue: GRM1
Fibrosis of Extraocular Muscles, Congenital, 3B: KIF21A
TARP syndrome: RBM10
Bpes With Duane Retraction Syndrome: FOXL2
Osteopetrosis, Autosomal Recessive 7: TNFRSF11A
Epidermolysis bullosa simplex, Ogna type: PLEC
  Epidermolysis bullosa simplex, Ogna type (EBS-O) is a basal subtype of epidermolysis bullosa simplex (EBS, see this term) characterized by sometimes widespread, primarily acral blistering. (Orphanet Rare Disease Ontology, Orphanet_79401)
Cholesterol Ester Storage Disease: LIPA
Thyroid Dyshormonogenesis 4: IYD
Parkinson Disease 4, Autosomal Dominant Lewy Body: SNCA
Multiple Acyl Coenzyme A Dehydrogenase Deficiency: ETFA, ETFB, ETFDH
RETT SYNDROME, CONGENITAL VARIANT: FOXG1
Spastic Paraplegia 38, Autosomal Dominant: SPG38
Premature Ovarian Failure 2a: DIAPH2
Hereditary Motor And Sensory Neuropathy VI: MFN2
Lacrimoauriculodentodigital syndrome: FGF10, FGFR2, FGFR3
  An autosomal dominant disease that is characterized by abnormalities affecting the lacrimal and salivary glands and ducts, ears, teeth and fingers and toes. (Human Disease Ontology, DOID_0050331)
Arthritis, Infectious: TNF, IFNG, PGD
AIDS-Related Complex: SLC29A3
Tietz syndrome: MITF
  Tietz syndrome is a genetic hypopigmentation and deafness syndrome characterized by congenital profound bilateral sensorineural hearing loss and generalized albino-like hypopigmentation of skin, eyes and hair. (Orphanet Rare Disease Ontology, Orphanet_42665)
SEIZURES, BENIGN FAMILIAL INFANTILE, 2: PRRT2
6-pyruvoyl-tetrahydropterin synthase deficiency: PTS
Amyloidosis, Familial: FGA, RET, TTR
Tay-Sachs Disease: HEXA
  OMIM mapping confirmed by DO. [SN]. (Human Disease Ontology, DOID_3320)
BREAST CANCER, 11-22 TRANSLOCATION-ASSOCIATED: BRCATA
Glaucoma, Open-Angle: CDKN2B-AS1, CAV2, CAV1, PTGS2, TMCO1
Hypocalciuric hypercalcemia, familial, type 1: CASR
Testicular Germ Cell Tumor 1: TGCT1
Factor XI Deficiency: F11
  OMIM mapping confirmed by DO. [SN]. (Human Disease Ontology, DOID_2229)
Beta ketothiolase deficiency: ACAT1
  OMIM mapping confirmed by DO. [SN]. (Human Disease Ontology, DOID_14723)
Rheumatoid Arthritis, Systemic Juvenile: IL6, MIF
